# X-linked spermatogenic failure 6

Organism: Rattus norvegicus
Source: Rat Genome Database disease ontology annotations
Evidence codes: ISO sequence orthology

A spermatogenic failure characterized by asthenoteratozoospermia with multiple morphologic abnormalities of the sperm flagella that has material basis in hemizygous mutation in the USP26 gene on chromosome Xq26.2.

Genes annotated directly (1):
- Usp26 (ubiquitin specific peptidase 26): ISO from OMIM; ISO from ClinVar PMID:25741868

Identifier: DOID:0070597
Synonyms: SPGFX6; USP26-RELATED CONDITION
Parent terms: is a X-linked monogenic disease; is a spermatogenic failure
